Organism: Homo sapiens
Source: DISEASES (Jensen lab), knowledge channel; confidence from 1 to 5
Further genes annotated only to more specific terms: 444

Genes annotated directly (12):
- C3 (complement C3): confidence 4, AmyCo; UniProtKB-KW | confidence 5, MedlinePlus
- CST3 (cystatin C): confidence 3, AmyCo | confidence 4, AmyCo; UniProtKB-KW | confidence 5, MedlinePlus
- C9 (complement C9): confidence 4, AmyCo; UniProtKB-KW | confidence 5, MedlinePlus
- APOE (apolipoprotein E): confidence 3, AmyCo | confidence 4, AmyCo; UniProtKB-KW | confidence 5, MedlinePlus
- APOC2 (apolipoprotein C2): confidence 4, AmyCo; UniProtKB-KW
- KRT14 (keratin 14): confidence 2, AmyCo | confidence 4, AmyCo | confidence 5, MedlinePlus
- SAA2 (serum amyloid A2): confidence 3, AmyCo | confidence 4, AmyCo
- C1QA (complement C1q A chain): confidence 3, AmyCo
- SAA1 (serum amyloid A1): confidence 3, AmyCo | confidence 4, AmyCo | confidence 5, MedlinePlus
- APP (amyloid beta precursor protein): confidence 3, AmyCo | confidence 4, AmyCo | confidence 5, MedlinePlus
- C1QC (complement C1q C chain): confidence 3, AmyCo
- C1QB (complement C1q B chain): confidence 3, AmyCo

Genes annotated directly: confidence 5, MedlinePlus (1026):
A2ML1 AAAS AADAC AANAT AARS1 AASS ABAT ABCA1 ABCA12 ABCA3 ABCB1 ABCB7 ABCC2 ABCC6 ABCD1 ABCG5 ABCG8 ABHD11 ACAD9 ACADM ACADS ACADVL ACAT1 ACOX1 ACP6
ACSF3 ACTA1 ACVR1 ACVR2B ACVRL1 ADAMTS10 ADNP AFF2 AGA AGXT AHCY AHDC1 AHI1 AIFM1 AIMP1 AIPL1 AKAP13 AKR1D1 ALAD ALAS2 ALDH3A2 ALDH4A1 ALDH5A1 ALDH7A1 ALDOB
ALOX12B ALOXE3 ALPL ALX4 AMACR AMPD1 AMT ANGPT1 ANGPTL3 ANK2 ANKRD11 ANO5 ANTXR2 APC APOB APRT APTX AR ARG1 ARHGAP32 ARID1A ARID1B ARID2 ARL13B ARSL
ARX ASAH1 ASL ASPA ASPM ASS1 ASXL1 ATL1 ATM ATN1 ATP11A ATP1A3 ATP2C1 ATP7A ATP7B ATRX AUH AURKC B3GALNT2 B4GAT1 B9D1 B9D2 BCL9 BCOR BCS1L
BDNF BEST1 BEST2 BICD2 BLM BMPR1A BMPR1B BMPR2 BOLA3 BRAF BRAT1 BRD4 BSX BTD BTK BUD23 C19orf12 C2CD3 CA12 CABP4 CACNA1S CACNA2D1 CACNA2D4 CALM1 CALM2
CALM3 CALR CALU CASK CASP14 CASQ2 CASR CAT CAV3 CBLN2 CBS CC2D2A CCDC8 CCN6 CD19 CD40LG CD81 CDC42 CDH1 CDK5RAP2 CDKL5 CEP104 CEP120 CEP152 CEP41
CERKL CERS3 CETP CFAP221 CFAP410 CFAP53 CFAP54 CFAP57 CFC1 CFHR1 CFHR2 CFHR3 CFHR4 CFHR5 CFTR CHD1L CHD2 CHRNA1 CHRNA2 CHRNA4 CHRNB2 CHRND CHRNG CIB2 CITED2
CLCF1 CLCN5 CLDN3 CLDN4 CLIP2 CLPP CNGA3 CNGB3 COA3 COA5 COA6 COA7 COA8 COL10A1 COL11A2 COL4A1 COL8A1 COLEC10 COLEC11 COMP COMT COQ2 COQ4 COQ6 COQ7
COQ8A COQ8B COQ9 COX14 COX20 COX5A COX6B1 COX8A CP CPAP CPLANE1 CPLX1 CPOX CPS1 CPT1A CPT2 CR2 CRB1 CREBBP CRELD1 CRH CRK CRLF1 CRPPA CSF1R
CSPP1 CSTB CTC1 CTNNA1 CTNND1 CTNND2 CTNS CTSA CUL7 CYC1 CYLD CYP11B2 CYP2A6 CYP2C9 CYP4F2 CYP4F22 CYP7B1 D2HGDH DAG1 DBH DCT DCTN1 DCX DCXR DDB2
DDC DDX11 DEPDC5 DGUOK DHCR7 DHODH DICER1 DLAT DLD DMD DNAH10 DNAJC19 DNAJC30 DNMT1 DNMT3A DPF2 DPP9 DPY19L2 DPYD DPYS DSG4 DSP DSPP DVL1 DVL3
DYNC1H1 EARS2 ECE1 ECHS1 ECM1 EDN3 EDNRB EFNB1 EFTUD2 EIF2AK4 EIF2B1 EIF2B2 EIF2B3 EIF2B4 EIF2B5 EIF4H ELAC2 ELMOD2 ELN EMG1 ENG EP300 ESCO2 ETHE1 ETS1
EVC EVC2 EYS EZH2 F10 F11 F12 F13A1 F13B F2 F5 F7 F9 FA2H FAH FAM13A FARS2 FASTKD2 FBN1 FBN2 FBXL4 FBXO38 FECH FGB FGD1
FGF23 FGG FH FILIP1L FKBP6 FKRP FKTN FLI1 FLNA FLNB FMO3 FMO5 FMR1 FOLR1 FOXC1 FOXC2 FOXH1 FOXL2 FOXN1 FOXP2 FOXRED1 FRAS1 FREM2 FRK FRMD7
FTCD FUCA1 FXN FZD2 FZD6 FZD9 G6PD GABRA1 GABRB1 GABRB3 GABRD GALC GALE GALNT3 GAMT GARS1 GATA1 GATA4 GATM GCKR GDF1 GDF2 GFAP GFM1 GFM2
GGCX GHR GJA5 GJB2 GJB3 GJB4 GJB6 GJC2 GLA GLDC GLI3 GLUD1 GMPPA GNA11 GNAS GNB1 GNE GNMT GP6 GPC3 GPC4 GPHN GPHRB GPR101 GPR179
GRHPR GRIP1 GRM6 GSS GTF2I GTF2IRD1 GTF2IRD2 GTPBP3 HADH HADHA HADHB HAL HAMP HARS1 HARS2 HBA1 HBA2 HCCS HCN1 HDAC4 HDAC8 HESX1 HFE HGD HIBCH
HIVEP2 HJV HLA-DQA1 HLA-DQB1 HLA-DRB1 HLCS HMBS HOGA1 HOXA13 HPD HPRT1 HPSE2 HRAS HS3ST6 hsa-miR-145-5p hsa-miR-146a-5p hsa-miR-590-5p HSD17B3 HSD17B4 HSD3B7 HSPB1 HSPB3 HSPB8 ICOS IDH2
IFT122 IFT140 IFT43 IGF2BP2 IGHMBP2 IKZF1 IL21 IL2RG IL31RA IL6 INPP5E IRF6 ITGA6 ITGB4 ITPA ITPR3 IVD KANSL1 KARS1 KAT6B KATNIP KCNA1 KCNA5 KCNAB2 KCNB1
KCNJ2 KCNJ5 KCNJ8 KCNK3 KCNK9 KCNQ2 KCNT1 KCTD1 KIAA0586 KIF1B KIT KL KNG1 KNL1 KRAS KRT16 KRT17 KRT6A KRT6B KRT6C KRT81 KRT83 KRT86 L1CAM L2HGDH
LAMA2 LAMB2 LARGE1 LARS2 LAT2 LBR LCAT LCT LDLR LEFTY2 LEMD3 LETM1 LGI1 LHCGR LHX1 LIAS LIPA LIPC LIPH LIPN LIPT1 LMNA LMNB1 LMX1B LORICRIN
LPAR6 LRBA LRIT3 LRMDA LRP2 LRP5 LYRM7 LYST LZTR1 MAN2B1 MANBA MAOA MAP2 MAP2K1 MAP2K2 MAPT MASP1 MAST1 MAT1A MBOAT7 MC1R MCCC1 MCCC2 MCEE MCM6
MCPH1 MECP2 MED12 MEFV METTL27 MICA MICAL1 MID1 MIR17HG MITF MLPH MLXIPL MMAA MMAB MMADHC MMP21 MMUT MOCOS MOCS1 MOCS2 MPV17 MS4A1 MSX1 MT-CO1 MT-CO2
MT-CO3 MT-ND4 MT-ND4L MT-TI MT-TK MT-TL1 MT-TS1 MT-TV MT-TW MTFMT MTHFR MTNR1B MTOR MTR MTRR MTTP MUC5B MUTYH MYCN MYH3 MYH7 MYO5A MYO5B MYO7A MYOF
NAGA NAGS NAT10 NAT2 NBEAL2 NBN NCF1 NDP NDUFA1 NDUFA10 NDUFA11 NDUFA12 NDUFA13 NDUFA2 NDUFA9 NDUFAF1 NDUFAF2 NDUFAF3 NDUFAF4 NDUFAF6 NDUFB10 NDUFB11 NDUFB3 NDUFB9 NDUFS1
NDUFS2 NDUFS3 NDUFS4 NDUFS6 NDUFS8 NDUFV2 NEU1 NF1 NF2 NFIX NFKB1 NFKB2 NFU1 NGF NGLY1 NHLRC1 NIPAL4 NIPBL NKX2-5 NLRP3 NOD2 NODAL NOG NOTCH2 NOTCH3
NPHS1 NPHS2 NPRL2 NPRL3 NQO1 NR0B1 NRAS NRGN NSD1 NSD2 NSDHL NSUN5 NUBPL NXN OAS1 OBSL1 OCA2 OFD1 OSMR OTC OTULIN OTX2 PACS1 PAFAH1B1 PANK2
PAX2 PAX3 PAX6 PC PCCA PCCB PCDH15 PCNT PCSK9 PDE6C PDE6D PDHB PDHX PDP1 PDSS1 PDSS2 PEPD PET100 PET117 PGAP2 PGK1 PGM3 PHF21A PHF8 PHGDH
PHOX2B PIGA PIGO PIGV PIK3CD PIK3R1 PIK3R5 PITX2 PKLR PLA2G6 PLCB1 PLCE1 PLCG2 PLEC PLG PLP1 PNKD PNKP PNP PNPLA1 PNPLA3 PNPO POGZ POLR1C POLR1D
POLR3A POLR3B POMGNT1 POMGNT2 POMK POMT1 POMT2 POR PORCN PPA2 PPM1K PPOX PPP2R5D PQBP1 PRDM16 PRICKLE1 PRKAB2 PRKAR1A PRKCD PRKRA PRNP PROC PRODH PRPS1 PRRT2
PSMB8 PTEN PTPN11 QARS1 RAB18 RAB27A RAC3 RAD21 RAF1 RAI1 RANGRF RAPSN RASA2 RBM8A REEP1 RELN RERE RET RFC2 RGS9 RGS9BP RIT1 RMRP RNASET2 ROR2
RPGRIP1L RPS14 RPS6KA3 RRAS RRM2B RS1 RSPO4 RUNX2 RXYLT1 RYR1 RYR2 SACS SALL1 SALL4 SAR1B SATB2 SCARB2 SCN1A SCN2A SCN4A SCN8A SCN9A SCO1 SDHAF1 SDHB
SDHD SELENON SEPTIN9 SERAC1 SERPINA6 SERPINC1 SERPING1 SERPINI1 SESN1 SETBP1 SETX SFTPA1 SFTPA2 SFTPC SH3BP2 SHANK3 SHROOM3 SI SIL1 SKI SLC12A3 SLC12A5 SLC12A6 SLC16A1 SLC16A2
SLC19A3 SLC22A5 SLC24A1 SLC24A5 SLC25A1 SLC25A13 SLC25A15 SLC25A19 SLC25A20 SLC25A22 SLC26A2 SLC26A4 SLC29A3 SLC30A10 SLC39A14 SLC40A1 SLC45A2 SLC46A1 SLC52A2 SLC52A3 SLC6A19 SLC6A3 SLC6A8 SLC7A7 SLC9A6
SLITRK6 SLMAP SMAD2 SMAD3 SMAD4 SMAD9 SMARCA2 SMARCA4 SMARCAD1 SMARCAL1 SMARCB1 SMARCC2 SMARCE1 SMC1A SMC3 SMOC1 SMS SOS1 SOS2 SOST SOX10 SOX11 SOX2 SOX3 SOX4
SOX9 SP110 SPART SPECC1L SPEF2 SPG11 SPG7 SPINK5 SPR SPRED1 SPTLC1 SRCAP STAC3 STIL STIM1 STING1 STN1 STX1A STX3 STXBP1 SUCLA2 SUCLG1 SUOX SYNE1 SYNGAP1
TAF1 TAFAZZIN TAT TBC1D20 TBC1D24 TBL2 TBX1 TBX5 TBXAS1 TCF4 TCN2 TCOF1 TCTN1 TCTN2 TCTN3 TECPR2 TECRL TEK TERC TFAP2A TFR2 TGFB1 TGFB2 TGFB3 TGFBR1
TGM1 TGM5 TH THAP1 TIMM8A TIMMDC1 TIMP3 TK2 TLR3 TM6SF2 TMEM107 TMEM126B TMEM127 TMEM138 TMEM216 TMEM231 TMEM237 TMEM270 TNFRSF10A TNFRSF11B TNFRSF13B TNFRSF13C TNFRSF1A TOLLIP TP63
TPI1 TPK1 TPM2 TPM3 TPMT TRAPPC11 TRAPPC2 TREM2 TRIB1 TRIM50 TRMU TRNT1 TRPM1 TRPM4 TRPM6 TRPS1 TRPV4 TSC1 TSC2 TSFM TSHZ1 TTC19 TTN TTPA TUBA1A
TUBB2B TUBB4B TULP1 TWIST1 TWNK TYMP TYR TYROBP TYRP1 U7 UBA1 UBE3B UCP2 UGT1A1 UPF3B UQCC2 UQCRB UQCRC2 UQCRQ UROD UROS USB1 USH1C USH1G UVSSA
VHL VKORC1 VPS13A VPS13B VPS37D WAS WASHC5 WDR35 WDR45 WDR62 WHRN WNT4 WNT5A WRN WT1 WWOX XDH XK XPC XRCC1 YWHAE ZAP70 ZEB2 ZFYVE26 ZIC3
ZNF341

Genes annotated directly: confidence 5, MedlinePlus | confidence 4, UniProtKB-KW (346):
MT-ND3, TTC21B, ATXN1, CFAP74, BCL7B, WRAP53, CLPB, RNASEH2B, CLCNKA, ALMS1, RSPH3, TP53, POLH, DTNBP1, ARMS2, POLG, GNPTAB, GJA8, AGPAT2, PDX1, NME8, PMS2, ATXN2, NEK10, MT-ND2,
KCNJ11, MT-ND5, ERCC5, DAW1, CCR5, DNAH1, CFH, DNAAF5, GCK, HCN4, CFAP298, APPL1, PSAP, CACNA1C, BBS4, ADGRV1, CDH23, RSPH1, HTRA1, BBS10, KIF7, PEX1, STAT3, HPS4, RPGRIP1,
HGSNAT, CNNM4, TP73, DNAJC5, SLC12A1, GP1BB, PEX2, ARSA, FTL, CYP27A1, CEP164, LPL, NME5, DCAF17, HPS3, BBS7, FBLN5, FGFR3, FOXJ1, XPA, SCN5A, PNPT1, PITPNM3, GNPTG, CEL,
BLOC1S6, ERCC3, PDHA1, LAMP2, CTSD, COL2A1, COL4A4, PRPH2, HEXA, PEX14, GPD1L, INS, GM2A, SLC7A9, DNAH11, ARSB, MKKS, MFSD8, TMEM67, CLN3, GP1BA, WDR19, IQCB1, CLCNKB, MKS1,
GCDH, HEXB, CX3CR1, HNF4A, MT-ND1, BBS12, ATXN3, SURF1, SEMA4A, BLOC1S3, HYDIN, ALG3, GRN, HNF1A, AGL, DNAAF6, EPG5, GNPAT, PYGM, NPHP4, EPM2A, DBT, COX10, SLC35A2, C2,
SLC19A2, CACNB2, STK36, DNAL1, NPHP1, GALT, SDHA, CLN6, RNASEH2C, ZMYND10, RIMS1, MSH2, TTLL5, NHP2, PARN, IFT172, PHYH, SDCCAG8, COXFA4, CAVIN1, HNF1B, TACO1, GAA, ABCC8, DRC2,
ETFDH, ERCC4, MVK, CCDC39, GUCA1A, SLC37A4, MT-ATP6, MCOLN1, CTLA4, IL2RA, SLC2A1, BLK, CCDC40, CEP290, GUCY2D, CFB, BCKDHA, KCNV2, IDUA, SPAG1, NEK8, LRPPRC, SAMHD1, NPHP3, TTC8,
TINF2, IRS1, TREX1, PROM1, DRAM2, CHEK2, HPS5, CRX, DNAAF2, NDUFAF5, BBS9, PEX16, CACNA1F, SUMF1, CAV1, CFI, COG4, NPC2, GBE1, PFKM, RECQL4, PEX26, PTPN22, KCNE3, NOP56,
ADAR, DRC1, ZNF423, AP3B1, BCKDHB, EBP, CFAP300, AGPS, SLC3A1, BBS5, RAB3GAP2, KCNQ1, TRIM32, KLF11, ABCA4, DNAAF1, DNAJB13, ITPR1, SMPD1, RTEL1, CEP83, GP9, PNPLA6, NOP10, DNAH7,
ERCC2, COG5, LIMK1, INSR, PEX19, ELOVL4, MAGT1, GJA1, SUMO4, BAZ1B, LSM11, RPGR, PEX5, COX15, TGFBR2, DNAH9, IARS2, KCND3, RNF216, DKC1, KCNE5, PEX3, LRRC56, POC1B, CDHR1,
KCNJ1, DNAI2, GLIS2, GAS2L2, HMCN1, MLH1, EXT2, CLRN1, IFIH1, RSPH4A, COL4A3, NARS2, NDUFS7, PEX10, TTC12, MSH6, USH2A, PYGL, BSND, CLN8, COL4A5, GALK1, EXT1, PEX13, SCN2B,
SCO2, PAX4, NEUROD1, ALG12, BBS1, FOXP3, GBA1, RSPH9, SGSH, ARL6, CCNO, RNASEH2A, GUSB, G6PC1, CACNA1A, NPC1, OPA3, PEX7, IDS, DNAH5, INVS, GCH1, OCRL, GNS, GLB1,
EPCAM, NAGLU, PPT1, PAH, LDLRAP1, DNAI1, SCN3B, IFT74, DNAAF4, MCIDAS, TERT, HPS1, FGFR2, PEX12, CDKAL1, PMP22, ABHD5, BBS2, PEX6, BSCL2, ETFB, RAX2, CLN5, DOLK, LEP,
ERCC6, ANKS6, MT-CYB, SCN1B, ERCC1, RAB3GAP1, DNAAF3, ADAM9, RAB28, PEX11B, SNAI2, UNC119, ERCC8, TCF7L2, MT-ND6, PMM2, ETFA, HPS6, NDUFV1, FGFR1, DRC4

Genes annotated directly: confidence 4, UniProtKB-KW (299):
ENPP1, FYCO1, FOXE3, ABCB6, SLC35C1, SLC16A11, PTS, BFSP1, PHKA2, CAD, TMEM165, PCARE, PSMC3, PUM1, DUT, SLC35A1, ALG2, BBIP1, CRYBA4, UCP1, MLH3, ATXN7-2, NUP188, ATXN10, VSX2,
DPM2, MIP, DYRK1B, PANK4, TBP, PHKB, ARL2, COG3, NSMF, BEAN1, PPP1R3A, ODAD3, H0YJ60_HUMAN, AMMECR1, PPP2R3C, SLC33A1, CRYGD, ODAD1, ARSK, SLC30A8, VPS41, INPP5K, PHKG2, CCDC88C, COG6,
SNX14, ZFP57, AGK, SLC16A12, XPNPEP3, ODAD2, GCGR, CFAP418, TRMT10A, DMXL2, DMPK, SLC39A8, CEP78, PITX3, CLCN6, TMEM240, ALG1, MIA3, FGF17, PHKA1, RFT1, PTPRN2, COG1, ENO3, CRYBA1,
THAP11, CTDP1, CISD2, DCDC2, WDPCP, LIM2, VPS33A, KCNA4, UNC45B, CTSF, PRDM13, CLXN, COG7, SLC41A1, TLCD3B, FGF8, CRYBB1, CHD7, ALDOA, RETN, EPHA2, DNMBP, ABHD12, MCF2L2, ACD,
IFT54, GJB1, SMG8, SSR4, SCYL1, LHB, TCF12, SLC16A13, YIPF5, FAR1, SIPA1L3, EIF2AK3, B4GALT1, MAPKBP1, PPP1R15B, STUB1, GFER, HYCC1, CELA2A, MAFA, DPM1, NDNF, SRD5A3, ALG9-2, DNAJC3,
CAPN10, MME, ADIPOQ, CRYBB2, KCTD7, PROKR2, LZTFL1, LIPE, PGM1, PLD3, VCAN, TDRD7, MAPK8IP1, KCNJ6, TRPC3, VMA12, STT3B, GSK3A, VPS4A, AKT2, LDHA, CCDC28B, PPP2R2B, ZFHX3, PGAM2,
GJA3, GET4, CRYGC, PTF1A, ANOS1, ALG13, SMCHD1, GALNT2, GLIS3, BFSP2, MGAT2, CD38, MYH9, FUT8, WFS1, GLS, ATXN7, IL17RD, CENPF, WDR11, LSS, CDKN2A, TTBK2, HYAL1, MANF,
STX5, GSK3B, KCNC3, ATP6AP2, PISD, CACNA1G, GRM1, QDPR, INPPL1, TKFC, TLR4, IER3IP1, CPE, ALG6, LONP1, UCP3, TPP1, PRKCG, ADRB3, COL11A1, NHS, ODAD4, COPB1, DAGLA, KCNJ13,
HMX1, DPM3, VMA22, EGR2, PIK3C2A, SPRY4, FAT2, SEMA3A, KISS1, FCSK, CLEC16A, COG8, BRWD1, DPAGT1, CRYAB, MAGED2, IFT27, SUGCT, B3GLCT, TBC1D4, CLPS, CHMP4B, DNAAF11, MSMO1, FLRT3,
TGM6, DUSP6, MPI, TRPM3, AFG3L2, GNRHR, FSHB, ACSL4, GCNT2, KISS1R, DAB1, DCLRE1B, HSF4, PLAGL1, AP3D1, STT3A, DHRSX, UMOD, ALG8, MRPL39, FEZF1, PROK2, LEMD2, PPARG, EDEM3,
PRX, TACR3, ALG11, SLC2A4, PRKAG2, CRYBB3, FGF14, BLOC1S5, HS6ST1, GNRH1, NUS1, RFX6, MAF, MED27, DNAAF19, NHLH2, CAMLG, TAC3, TDP2, ALG9, PCYT1A, DDOST, CRYGS, RDH11, GYS1,
CRYGB, CEP250, ATP13A2, ENOSF1, GYG1, ELOVL5, CRYAA, ATP6AP1, SIX6, SH2B3, MPDU1, PTPRN, ANGPTL8, CRYBA2, COG2, VIM, TYMS, BCAR1, LOC102724652, FGF10, GYS2, PMS1, GALNS, EEF2

Genes annotated directly: confidence 4, AmyCo (24):
ACTA2, AGRN, ALB, APCS, APOA2, APOA4, AZGP1, B2M, CDSN, CLU, DCD, EEF1A1, GPC1, HBZ, IAPP, LACRT, LAMA1, LECT2, LTF, LYZ, SDC1, SDC2, SDC3, SERPINA3

Genes annotated directly: confidence 4, AmyCo | confidence 5, MedlinePlus (10):
- SERPINA1 (serpin family A member 1)
- HSPG2 (heparan sulfate proteoglycan 2)
- ITM2B (integral membrane protein 2B)
- APOC3 (apolipoprotein C3)
- TTR (transthyretin)
- GSN (gelsolin)
- HBB (hemoglobin subunit beta)
- TGFBI (transforming growth factor beta induced)
- APOA1 (apolipoprotein A1)
- FGA (fibrinogen alpha chain)

Genes annotated directly: confidence 2, AmyCo | confidence 4, AmyCo (5):
- ACTB (actin beta)
- ACTG1 (actin gamma 1)
- KRT1 (keratin 1)
- KRT5 (keratin 5)
- LGALS7 (galectin 7)

Term: genetic disease
A disease that has material basis in genetic variations in the human genome.
Identifier: DOID:630
Synonyms: genetic diseases; Genetic Disorder; genetic disorders; Hereditary Disease; Hereditary Diseases; HEREDITARY DISORDER
Parent terms: is a Congenital, Hereditary, and Neonatal Diseases and Abnormalities
Child terms with annotated genes: monogenic disease (1312); hereditary lymphedema (1); progressive familial intrahepatic cholestasis (3); chromosomal disease (177); familial hypertrophic cardiomyopathy (19); polygenic disease (28); thalassemia (6); Marfan syndrome (6); Kallmann syndrome (24); inherited metabolic disorder (717); Nervous System Heredodegenerative Disorders (347); Hereditary Eye Diseases (258); Laminopathies (2); Hereditary Neoplastic Syndromes (57); Genetic Skin Diseases (250); Dwarfism (63); Congenital Pain Insensitivity (2)
